Organism: Homo sapiens
Source: DSigDB
Evidence: kinase inhibitor profiling, MRC panel

Targets (3):
- AKT2 (AKT serine/threonine kinase 2): 15.0% of control activity at 10.00uM
- MELK (maternal embryonic leucine zipper kinase): 8.0% of control activity at 10.00uM
- PLK1 (polo like kinase 1): 13.0% of control activity at 10.00uM

Compound: AG879 (Tyrphostin)
